GO term: histone H3K4 trimethyltransferase activity
Species: Rattus norvegicus
Database: Gene Ontology annotations
Description: Catalysis of the reaction: L-lysyl4-[histone H3] + 3 S-adenosyl-L-methionine = 2 H+ + N6,N6-trimethyl-L-lysyl4-[histone H3] + 3 S-adenosyl-L-homocysteine. This reaction is the successive addition of three methyl groups to the unmethylated lysine residue at position 4 of histone H3, producing histone H3K4me3.
Identifier: GO:0140999
Synonyms: histone H3K4 trimethylase activity; histone lysine N-trimethyltransferase activity (H3-K4 specific)
Parent terms: is a histone H3K4 methyltransferase activity
Aspect: molecular function
Evidence codes: IEA electronic annotation; ISO sequence orthology; ISS sequence or structural similarity

Genes annotated directly (5):
- Kmt2a (lysine methyltransferase 2A): enables, IEA; ISO
- Prdm9 (PR/SET domain 9): enables, IEA; ISS; ISO
- Smyd1 (SET and MYND domain containing 1): enables, IEA
- Smyd2 (SET and MYND domain containing 2): enables, IEA
- Smyd3 (SET and MYND domain containing 3): enables, IEA
